# Ciliopathy

Organism: Homo sapiens
Source: Enrichr library Jensen DISEASES
Set type: genes associated with a disease
Resource: http://diseases.jensenlab.org/

Genes (58):
ALMS1, ARL6, BBIP1, BBS1, BBS10, BBS12, BBS2, BBS4, BBS5, BBS7, BBS9, CCDC13, CCDC28B, CCP110, CEP164, CETN2, CIMAP3, DCDC2, DYNC2H1, DYNC2I1, DYNLT2B, DZANK1, FAM161A, FAM186B, GLIS2,
IFT122, IFT140, IFT172, IFT27, IFT52, IFT74, IFT80, IFT88, IQCB1, KIF17, KIF3A, LCA5, MKKS, NEK8, NEK9, NPHP3, NPHP4, OCRL, RABEP2, RBM48, RFX3, SCLT1, SDCCAG8, SPATA7, TBC1D32,
TTC21B, TTC8, TTLL4, UNC119B, WDPCP, WDR19, WDR35, XPNPEP3
